Relations of Homo sapiens GOLGA8IP in MSigDB transcription factor motif sets, through Pathway Commons

GOLGA8IP has its expression controlled by MAZ; PAX4.